Relations of Homo sapiens TRAF6 in curated interaction databases, through Pathway Commons

TRAF6 interacts with A1BG (BIND) [PMID 10383454]; ABCF1 (BioGRID) [PMID 30770245]; ABL1 (BIND/BioGRID/HPRD) [PMID 10383454, 10635328, 36049365]; ACAT2 (IntAct) [PMID 17353931]; ACLY (BioGRID) [PMID 36346305]; ACTG1 (IntAct) [PMID 14743216]; ACTR2 (IntAct) [PMID 17353931]; ACTR3 (IntAct) [PMID 17353931]; ACVR2A (BioGRID) [PMID 30891432]; AHCY (IntAct) [PMID 17353931]; AHCYL2 (IntAct) [PMID 17353931]; AIMP2 (IntAct/BioGRID) [PMID 17353931, 27197155]; AJUBA (BioGRID) [PMID 15870274]; AK2 (IntAct) [PMID 17353931]; AKR1B1 (IntAct) [PMID 17353931]; AKT1 (BioGRID) [PMID 19713527, 21816939, 34938598]; ALDH1B1 (BioGRID) [PMID 34769507]; AMBRA1 (IntAct/DIP/BioGRID) [PMID 23524951, 25499913]; ANXA2 (IntAct) [PMID 17353931]; AP2A1 (IntAct) [PMID 17353931]; APEX1 (IntAct) [PMID 17353931]; APP (BioGRID) [PMID 21832049]; APPL1 (BioGRID) [PMID 23909487]; APRT (IntAct) [PMID 17353931]; ARPC2 (IntAct) [PMID 17353931].
TRAF6 interacts with ARRB1 (IntAct/BioGRID) [PMID 16378096, 19879840]; ARRB2 (IntAct/DIP/BioGRID) [PMID 16378096, 19955404, 25425640]; ASB17 (BioGRID) [PMID 35174103]; ASXL2 (IntAct/BioGRID) [PMID 17353931]; ATF1 (BioGRID) [PMID 27507811]; ATIC (IntAct) [PMID 17353931]; ATM (BioGRID) [PMID 20932475]; ATP1B1 (BioGRID) [PMID 34011520]; ATP2A2 (IntAct) [PMID 14743216]; ATP5MF (IntAct) [PMID 17353931]; ATP5PB (IntAct) [PMID 17353931]; ATP5PO (IntAct) [PMID 17353931]; ATP6V1E1 (HPRD) [PMID 16196101]; ATXN3 (BioGRID) [PMID 20622874]; BAG2 (IntAct) [PMID 17353931]; BANK1 (BioGRID) [PMID 31243359]; BCL10 (BioGRID) [PMID 16920630]; BCL3 (BioGRID) [PMID 29933112]; BECN1 (BioGRID) [PMID 20501938, 29326710, 29929436, 30258449, 32384667, 33172060]; BEX3 (HPRD) [PMID 10514511]; BIRC2 (BioGRID/HPRD) [PMID 19898473, 20097753, 20932475, 36098982]; BIRC3 (IntAct/BioGRID/HPRD) [PMID 19898473, 20097753, 23524849, 24464131, 29545793]; BMPR1B (BioGRID/HPRD) [PMID 18758450]; BPNT1 (IntAct) [PMID 17353931]; BRI3BP (IntAct) [PMID 14743216].
TRAF6 interacts with BRSK2 (IntAct/BioGRID) [PMID 32296183]; BSG (BioGRID) [PMID 26769849]; BTF3 (IntAct) [PMID 17353931]; BUB3 (IntAct) [PMID 17353931]; CACYBP (IntAct) [PMID 17353931]; CALCOCO2 (BioGRID) [PMID 21988832, 33815386]; CALM2 (IntAct) [PMID 14743216]; CALR (IntAct) [PMID 17353931]; CAMLG (IntAct) [PMID 20676093]; CANX (BioGRID) [PMID 23514740]; CAPZA1 (IntAct) [PMID 17353931]; CAPZB (IntAct) [PMID 17353931]; CARD11 (BioGRID) [PMID 18625728]; CARS1 (BioGRID) [PMID 27507811]; CASP4 (BioGRID) [PMID 18056395]; CASP8 (BioGRID) [PMID 16436380, 16920630, 27810922, 30979779, 35615533]; CAV1 (HPRD) [PMID 14665433]; CBL (BioGRID/HPRD) [PMID 11406619, 31123462]; CBLB (BioGRID) [PMID 17878343]; CBR1 (IntAct) [PMID 17353931]; CCDC59 (IntAct) [PMID 17353931]; CCL20 (IntAct) [PMID 18239685]; CCNF (BioGRID) [PMID 36114006]; CD40 (BIND/IntAct/BioGRID/HPRD) [PMID 9384571, 9718306, 9990007, 10411888, 12140561, 12220533 and 7 more]; CD44 (IntAct) [PMID 17353931].
TRAF6 interacts with CD81 (IntAct) [PMID 17353931]; CDC37 (IntAct) [PMID 17353931]; CDC42 (IntAct) [PMID 17353931]; CFTR (IntAct) [PMID 36012204]; CHUK (BioGRID) [PMID 15836773, 36098982]; CNP (IntAct) [PMID 17353931]; COA6 (BioGRID) [PMID 36098982]; COG6 (IntAct/BioGRID) [PMID 28514442, 33961781]; COPG1 (IntAct) [PMID 17353931]; CPN2 (BioGRID) [PMID 27507811]; CRBN (BioGRID) [PMID 27468689]; CRK (BIND) [PMID 10383454]; CRTC2 (BioGRID) [PMID 27990298]; CS (IntAct) [PMID 17353931]; CSDE1 (IntAct) [PMID 17353931]; CSK (BioGRID) [PMID 36346305]; CSNK1G1 (BioGRID) [PMID 24442433]; CTNNB1 (BioGRID) [PMID 31262711, 36336731]; CTPS1 (IntAct/BioGRID) [PMID 17353931]; CUL1 (IntAct) [PMID 17353931]; CUL3 (BioGRID) [PMID 35563538]; CUL5 (BioGRID) [PMID 27233966, 28522566]; CYB5A (IntAct) [PMID 17353931]; CYB5B (IntAct) [PMID 17353931]; CYCS (IntAct/BioGRID) [PMID 17353931, 25241761].
TRAF6 interacts with CYLD (BioGRID/HPRD) [PMID 12917691, 20622874, 26056944, 29933112]; DCBLD2 (BioGRID) [PMID 25061874]; DCP1A (BioGRID) [PMID 27315556]; DCXR (IntAct) [PMID 17353931]; DDB1 (IntAct/BioGRID) [PMID 17353931, 25499913]; DDX17 (BioGRID) [PMID 27507811]; DDX21 (IntAct) [PMID 17353931]; DDX39A (BioGRID) [PMID 32393512]; DDX3X (BioGRID) [PMID 17353931, 27507811]; DEUP1 (IntAct/BioGRID) [PMID 26186194, 28514442, 33961781]; DHRS9 (HPRD) [PMID 14743216]; DHX58 (BioGRID) [PMID 29661858]; DHX9 (IntAct) [PMID 17353931]; DIABLO (IntAct/BioGRID) [PMID 17353931, 36098982]; DLG4 (BioGRID) [PMID 28973854]; DNA2 (BioGRID) [PMID 31216032]; DNAJA1 (IntAct) [PMID 14743216]; DNAJC5 (IntAct/BioGRID) [PMID 29997244]; DUSP29 (IntAct) [PMID 17353931]; DYNC1H1 (IntAct) [PMID 17353931]; DYNC2I2 (BioGRID) [PMID 19521662]; ECHS1 (IntAct) [PMID 17353931]; ECSIT (BioGRID/HPRD) [PMID 10465784, 29929436, 31281713]; EDA2R (IntAct/BioGRID/HPRD) [PMID 12060722, 12270937, 15280356, 26186194, 28514442, 33961781]; EDAR (HPRD) [PMID 11882293].
TRAF6 interacts with EDARADD (IntAct/BioGRID/HPRD) [PMID 11882293, 16251197, 22924441, 25416956]; EEF1A1 (BioGRID) [PMID 27507811]; EEF1A2 (IntAct) [PMID 14743216]; EEF1D (IntAct) [PMID 17353931]; EIF1AX (IntAct) [PMID 17353931]; EIF2AK2 (BioGRID/HPRD) [PMID 12609980, 15121867, 25715336]; EIF2S1 (IntAct) [PMID 17353931]; EIF2S3 (IntAct) [PMID 17353931]; EIF3E (IntAct) [PMID 17353931]; EIF3F (IntAct) [PMID 17353931]; EIF3I (IntAct) [PMID 17353931]; EIF3K (IntAct) [PMID 17353931]; EIF3M (IntAct) [PMID 17353931]; EIF4E (IntAct) [PMID 17353931]; EIF4E2 (IntAct/BioGRID) [PMID 17353931]; EIF4G1 (IntAct) [PMID 17353931]; ELOC (IntAct) [PMID 17353931]; EMILIN1 (IntAct/BioGRID) [PMID 28514442, 33961781]; EPPK1 (IntAct/BioGRID) [PMID 17353931]; ERH (IntAct) [PMID 17353931]; ERLIN1 (IntAct) [PMID 14743216]; ERN1 (BioGRID) [PMID 23942232]; ESD (IntAct) [PMID 17353931]; ESR1 (BioGRID) [PMID 19331827]; ETF1 (IntAct) [PMID 17353931].
TRAF6 interacts with ETFA (IntAct) [PMID 17353931]; EZH2 (BioGRID) [PMID 33966039]; EZR (IntAct) [PMID 17353931]; F8 (BioGRID) [PMID 16378096, 26839314]; FAAP24 (IntAct) [PMID 17353931]; FABP5 (IntAct) [PMID 17353931]; FAM177A1 (BioGRID) [PMID 34799425]; FANCA (BioGRID) [PMID 28215707]; FANCD2 (IntAct) [PMID 14743216]; FASTKD2 (IntAct) [PMID 17353931]; FGFR1 (IntAct/BioGRID) [PMID 35384245]; FGG (BioGRID) [PMID 33961781]; FHL2 (BioGRID/HPRD) [PMID 16184196, 18768464]; FHOD1 (BIND) [PMID 10383454]; FOXG1 (BioGRID) [PMID 19683680]; FSCN1 (IntAct) [PMID 17353931]; FUS (BioGRID) [PMID 27507811]; FYN (BioGRID) [PMID 22447928]; G3BP1 (IntAct) [PMID 17353931]; GANAB (IntAct/BioGRID) [PMID 17353931]; GARS1 (IntAct) [PMID 17353931]; GART (BioGRID) [PMID 28024152]; GCN1 (IntAct) [PMID 17353931]; GDI2 (IntAct) [PMID 17353931]; GLUD1 (IntAct) [PMID 17353931].
TRAF6 interacts with GMFB (IntAct) [PMID 17353931]; GNAI3 (IntAct) [PMID 17353931]; GNB2 (IntAct) [PMID 17353931]; GSK3B (BioGRID) [PMID 30711629, 30806153, 31594754, 31754475]; GSPT1 (IntAct) [PMID 17353931]; GSTM3 (IntAct) [PMID 17353931]; GSTO1 (IntAct) [PMID 17353931]; GTF2I (BioGRID) [PMID 24722188]; GXYLT1 (IntAct) [PMID 17353931]; H2AX (BioGRID) [PMID 27918549]; H2BC21 (BioGRID) [PMID 28024152]; HADHA (IntAct) [PMID 14743216, 17353931]; HARS1 (IntAct) [PMID 17353931]; HDAC3 (BioGRID) [PMID 31155734]; HEATR3 (IntAct) [PMID 17353931]; HIF1A (BioGRID) [PMID 23722539, 27918549]; HMGB2 (IntAct) [PMID 17353931]; HNF4A (BIND) [PMID 14988562]; HNRNPA1 (BioGRID) [PMID 28024152]; HNRNPC (IntAct) [PMID 17353931]; HNRNPDL (IntAct) [PMID 17353931]; HNRNPL (IntAct) [PMID 17353931]; HPRT1 (IntAct) [PMID 17353931]; HSD17B10 (BioGRID) [PMID 22496890]; HSPA1L (IntAct) [PMID 14743216].
TRAF6 interacts with HSPA4 (BioGRID/HPRD) [PMID 14702098, 16697380]; HSPA4L (IntAct) [PMID 17353931]; HSPA5 (IntAct) [PMID 14743216, 16196101]; HSPA8 (IntAct) [PMID 14743216, 16196101]; HSPA9 (IntAct) [PMID 14743216]; HSPB2 (BioGRID) [PMID 18950704]; HSPE1 (IntAct) [PMID 17353931]; HTRA2 (BioGRID) [PMID 36098982]; HTT (BioGRID) [PMID 21454471]; HYOU1 (IntAct) [PMID 17353931]; IARS1 (BioGRID) [PMID 17353931]; ID1 (BioGRID) [PMID 29079782]; IER3IP1 (IntAct) [PMID 17353931]; IFI16 (BioGRID) [PMID 30193098]; IFIT3 (BioGRID) [PMID 21813773]; IFNLR1 (BioGRID) [PMID 28547582]; IGF2R (IntAct) [PMID 17353931]; IKBKB (IntAct/DIP/BioGRID) [PMID 16920630, 21782231, 22904686, 36098982]; IKBKE (BioGRID) [PMID 29125880]; IKBKG (BioGRID/HPRD) [PMID 15125833, 17135271, 17728323, 18180283, 18617513, 19898473 and 13 more]; IL17A (BioGRID) [PMID 19825828]; IL17RA (BioGRID) [PMID 17277779, 17346928]; IL17RB (HPRD) [PMID 10748240]; IL1B (DIP) [PMID 16306937]; IL1R1 (IntAct/BioGRID) [PMID 12242293, 12496252, 12609980, 16286467, 20064081].
TRAF6 interacts with IL1RAP (IntAct/DIP) [PMID 16306937]; IL1RL1 (IntAct/BioGRID) [PMID 16286016]; ILVBL (HPRD) [PMID 16221674]; IPMK (BioGRID) [PMID 28439546]; IPO7 (IntAct) [PMID 14743216]; IQUB (IntAct/BioGRID) [PMID 32296183]; IRAK1 (BIND/IntAct/BioGRID/HPRD) [PMID 8837778, 9374458, 10383454, 10747026, 10920205, 11259596 and 35 more]; IRAK2 (BIND/IntAct/BioGRID/HPRD) [PMID 9374458, 10383454, 17878161, 21903422, 21988832, 26250868 and 3 more]; IRAK3 (BIND/IntAct/BioGRID/HPRD) [PMID 10383454, 32296183]; IRAK4 (BioGRID/HPRD) [PMID 11960013, 12496252, 23381138]; IRF1 (BioGRID) [PMID 29545793]; IRF3 (IntAct/BioGRID) [PMID 21782231, 25636800]; IRF4 (BioGRID) [PMID 24670424]; IRF5 (BioGRID/HPRD) [PMID 15665823, 32494619]; IRF7 (BIND/IntAct/BioGRID/HPRD) [PMID 15361868, 18710948, 21183682, 21743479, 22095711, 26224488 and 1 more]; IRF8 (BioGRID/HPRD) [PMID 16484229]; ITCH (BioGRID) [PMID 18246070]; JAK2 (BioGRID) [PMID 21988832]; KAT6A (BioGRID) [PMID 17353931]; KCNQ1 (IntAct/DIP/BioGRID/HPRD) [PMID 14743216]; KCTD12 (IntAct) [PMID 17353931]; KDM4B (BioGRID) [PMID 31931846]; KHSRP (IntAct) [PMID 17353931]; KIF2A (BioGRID) [PMID 36346305]; KIF2C (BioGRID) [PMID 36098982].
TRAF6 interacts with KIR2DL4 (BioGRID) [PMID 24337384]; KLF4 (BioGRID) [PMID 31281496]; KMT2E (BioGRID) [PMID 26678539]; KPNB1 (IntAct) [PMID 14743216]; KRAS (BioGRID) [PMID 24026882]; KRT1 (BioGRID) [PMID 27507811]; KRT10 (BioGRID) [PMID 27507811]; KRT12 (BioGRID) [PMID 27507811]; KRT2 (BioGRID) [PMID 27507811]; KRT3 (BioGRID) [PMID 27507811]; KRT5 (BioGRID) [PMID 27507811]; KRT8 (BioGRID) [PMID 27586056]; KRT9 (BioGRID) [PMID 27507811]; KXD1 (BioGRID) [PMID 33961781]; LAT (BioGRID) [PMID 23514740, 25907557]; LGALS3BP (BioGRID) [PMID 31404116]; LGMN (BioGRID) [PMID 24610907, 30906206]; LIMD1 (BioGRID) [PMID 17092936]; LNX1 (IntAct/BioGRID) [PMID 32296183]; LRP5 (BioGRID) [PMID 31262711]; LRP6 (BioGRID) [PMID 31262711]; LRPPRC (IntAct) [PMID 17353931]; LRRC59 (IntAct) [PMID 17353931]; MAGEE2 (BioGRID) [PMID 25590999]; MALT1 (BIND/IntAct/BioGRID/HPRD) [PMID 15125833, 17948050, 19234489, 22528498, 23264041, 25569716 and 1 more].
TRAF6 interacts with MAP1LC3A (BioGRID) [PMID 31668121]; MAP1LC3B (BioGRID) [PMID 30806153]; MAP2K1 (HPRD) [PMID 16313339]; MAP2K4 (HPRD) [PMID 19898473]; MAP2K6 (BioGRID/HPRD) [PMID 16313339, 26038599]; MAP2K7 (HPRD) [PMID 16313339]; MAP3K11 (BioGRID) [PMID 19586614, 23172226]; MAP3K14 (BIND/IntAct/BioGRID/HPRD) [PMID 9275204, 10921914, 11278268, 16286467, 25241761]; MAP3K3 (IntAct/BioGRID/HPRD) [PMID 14661019, 19843958, 19903815, 25241761]; MAP3K5 (BioGRID/HPRD) [PMID 9774977, 10523862, 10921914, 17724081, 31077413, 32445435]; MAP3K7 (IntAct/DIP/BioGRID/HPRD) [PMID 10094049, 10882101, 10921914, 11259596, 11518704, 11809792 and 32 more]; MAP3K8 (BioGRID/HPRD) [PMID 15670770]; MAPK14 (HPRD) [PMID 10346818, 11847341]; MAPK8 (HPRD) [PMID 10346818]; MAPRE1 (IntAct) [PMID 17353931]; MAPT (BioGRID) [PMID 15953362]; MARCHF5 (BioGRID) [PMID 21625535]; MARCKS (IntAct) [PMID 17353931]; MARS1 (IntAct) [PMID 17353931]; MAST2 (BioGRID/HPRD) [PMID 15308666]; MAT2A (IntAct) [PMID 17353931]; MATR3 (BioGRID) [PMID 28024152]; MAVS (IntAct/DIP/BioGRID/HPRD) [PMID 16153868, 20080758, 21782231, 21903422, 22908223, 23545497 and 10 more]; MBP (HPRD) [PMID 10346818]; MCCC1 (BioGRID) [PMID 27629939].
TRAF6 interacts with MCL1 (BioGRID) [PMID 25340740]; MCM3 (IntAct) [PMID 17353931]; MCM6 (IntAct) [PMID 17353931]; MCM7 (IntAct/BioGRID) [PMID 17353931]; MEDAG (IntAct) [PMID 17353931]; MEOX2 (IntAct/BioGRID) [PMID 25416956]; MIA2 (IntAct) [PMID 17353931]; MIF (IntAct) [PMID 17353931]; MLEC (IntAct) [PMID 17353931]; MOB1A (IntAct) [PMID 17353931]; MRPL13 (IntAct) [PMID 17353931]; MRTO4 (IntAct) [PMID 17353931]; MSN (IntAct) [PMID 17353931]; MSR1 (BioGRID) [PMID 21460221]; MT-CO2 (IntAct) [PMID 17353931]; MTHFD1 (IntAct/BioGRID) [PMID 17353931]; MTOR (BioGRID) [PMID 23911927]; MTPN (IntAct) [PMID 17353931]; MTURN (IntAct/BioGRID) [PMID 32296183]; MVP (BioGRID) [PMID 30996248]; MYB (BioGRID) [PMID 18093978, 27150054]; MYD88 (IntAct/BioGRID/HPRD) [PMID 16517750, 19898473, 20676093, 22011580, 23381138, 23831471 and 3 more]; MYDGF (IntAct) [PMID 17353931]; MYL12A (IntAct) [PMID 17353931]; NAA50 (IntAct) [PMID 17353931].
TRAF6 interacts with NAP1L1 (IntAct) [PMID 17353931]; NASP (IntAct/BioGRID) [PMID 17353931, 36012669]; NEAT1 (BioGRID) [PMID 31920708]; NEDD8 (IntAct) [PMID 17353931]; NF1 (BioGRID) [PMID 27507811]; NFATC2IP (BioGRID) [PMID 11435475]; NGFR (BioGRID/HPRD) [PMID 10514511, 14960584, 23017601]; NHP2 (IntAct) [PMID 17353931]; NLRC3 (BioGRID) [PMID 22863753]; NLRX1 (BioGRID) [PMID 21703539]; NOD2 (BioGRID) [PMID 23437331]; NOL3 (BioGRID) [PMID 32816906]; NPEPPS (IntAct) [PMID 17353931]; NPM1 (IntAct/BioGRID) [PMID 17353931, 33201521]; NR0B2 (BioGRID) [PMID 21725320]; NR2C2 (BioGRID) [PMID 14633987, 20064081]; NTRK1 (BioGRID/HPRD) [PMID 16246731, 18457658, 25708205]; NTRK2 (BioGRID/HPRD) [PMID 18457658]; NUDT11 (IntAct) [PMID 17353931]; NUDT21 (IntAct) [PMID 17353931]; NUDT5 (IntAct) [PMID 17353931]; NUMBL (BioGRID) [PMID 20079715, 21988832, 22593207, 28974699]; NUP155 (IntAct) [PMID 17353931]; OAT (IntAct) [PMID 17353931]; OR10J1 (IntAct) [PMID 17353931].
TRAF6 interacts with OTUB1 (BioGRID) [PMID 19996094, 20622874, 34591986]; OTUB2 (IntAct/BioGRID) [PMID 19996094, 23105109, 32296183]; OTUD7A (BioGRID) [PMID 23792447]; OTUD7B (IntAct/BioGRID) [PMID 11463333]; PA2G4 (IntAct) [PMID 17353931]; PABPC1 (IntAct) [PMID 17353931]; PAFAH1B2 (IntAct) [PMID 17353931]; PAICS (IntAct/BioGRID) [PMID 17353931]; PARK7 (BioGRID) [PMID 20634198]; PARP1 (IntAct) [PMID 14743216]; PCBP1 (IntAct) [PMID 17353931]; PCMT1 (IntAct) [PMID 17353931]; PCNA (IntAct) [PMID 17353931]; PDIA4 (IntAct) [PMID 17353931]; PDIA6 (IntAct) [PMID 17353931]; PDLIM7 (BioGRID) [PMID 16446357]; PEBP1 (IntAct/BioGRID) [PMID 20043910]; PEDS1 (BioGRID/HPRD) [PMID 11057907, 35393404]; PELI1 (IntAct/BioGRID) [PMID 12496252, 12804775, 16951688, 29720226]; PELI2 (BioGRID) [PMID 12804775, 25027698]; PELI3 (IntAct/BioGRID/HPRD) [PMID 12874243, 15917247, 18326498, 23042151, 25027698]; PELP1 (BioGRID) [PMID 36346305]; PFAS (IntAct/BioGRID) [PMID 17353931]; PFKP (IntAct) [PMID 17353931]; PFN1 (BioGRID) [PMID 28024152].
TRAF6 interacts with PFN2 (IntAct) [PMID 17353931]; PGD (IntAct) [PMID 17353931]; PGRMC1 (IntAct) [PMID 17353931]; PHB1 (BioGRID) [PMID 36346305]; PHB2 (IntAct) [PMID 17353931]; PHLDA1 (BioGRID) [PMID 32353516]; PHPT1 (IntAct) [PMID 17353931]; PIK3CA (BioGRID) [PMID 29729098]; PIN1 (IntAct) [PMID 17353931]; PINK1 (BioGRID) [PMID 22643835, 23885119]; PLEKHF2 (IntAct/BioGRID) [PMID 21516116, 25416956]; PLEKHO1 (BioGRID) [PMID 24777252]; PNO1 (IntAct) [PMID 17353931]; PNPT1 (IntAct) [PMID 17353931]; POLI (IntAct/BioGRID) [PMID 25416956]; POLR2H (IntAct) [PMID 17353931]; PPIB (IntAct) [PMID 17353931]; PPM1G (IntAct) [PMID 17353931]; PPP1CC (BioGRID) [PMID 24586659]; PPP2CB (IntAct) [PMID 17353931]; PPP2R1A (IntAct) [PMID 17353931]; PPP4C (BioGRID/HPRD) [PMID 18634786]; PPP4R1 (BioGRID) [PMID 25134449]; PRDX1 (BioGRID) [PMID 29929436]; PRDX6 (BioGRID) [PMID 36346305].
TRAF6 interacts with PREP (IntAct) [PMID 17353931]; PRKAA1 (BioGRID) [PMID 33172060]; PRKACB (BioGRID) [PMID 28934360]; PRKCD (IntAct/BioGRID) [PMID 22528498]; PRKCSH (IntAct) [PMID 17353931]; PRKCZ (BioGRID/HPRD) [PMID 10747026]; PRKN (BioGRID) [PMID 29903906, 35256949, 35509820]; PRMT1 (IntAct) [PMID 17353931]; PRNP (BioGRID) [PMID 35000151]; PRPSAP1 (IntAct) [PMID 17353931]; PSEN1 (BioGRID) [PMID 18996842, 19012753, 23707529, 24399296]; PSEN2 (BioGRID) [PMID 18996842, 23707529]; PSMA1 (IntAct) [PMID 14743216, 17353931]; PSMA2 (IntAct) [PMID 17353931]; PSMA3 (IntAct) [PMID 17353931]; PSMA4 (IntAct) [PMID 14743216]; PSMA6 (IntAct) [PMID 17353931]; PSMB2 (IntAct) [PMID 14743216]; PSMB3 (IntAct) [PMID 17353931]; PSMB4 (IntAct) [PMID 17353931]; PSMB5 (IntAct/DIP/BioGRID/HPRD) [PMID 14743216, 17353931]; PSMB6 (IntAct) [PMID 14743216]; PSMC1 (IntAct/DIP/BioGRID/HPRD) [PMID 14743216, 17353931]; PSMC2 (IntAct/DIP/BioGRID/HPRD) [PMID 14743216]; PSMC3 (IntAct/DIP/BioGRID/HPRD) [PMID 14743216].
TRAF6 interacts with PSMC4 (IntAct) [PMID 17353931]; PSMC5 (IntAct/BioGRID) [PMID 14743216, 17353931, 28514442, 33961781]; PSMC6 (IntAct) [PMID 14743216]; PSMD1 (IntAct/DIP/BioGRID) [PMID 14743216]; PSMD11 (IntAct) [PMID 14743216]; PSMD12 (IntAct/DIP/BioGRID/HPRD) [PMID 14743216, 17353931]; PSMD13 (IntAct/DIP/BioGRID/HPRD) [PMID 14743216, 17353931]; PSMD14 (IntAct) [PMID 17353931]; PSMD2 (IntAct) [PMID 14743216, 17353931]; PSMD3 (IntAct/DIP/BioGRID) [PMID 14743216]; PSMD4 (IntAct) [PMID 14743216]; PSMD6 (IntAct/DIP/HPRD) [PMID 14743216, 17353931]; PSMD7 (IntAct/DIP/BioGRID/HPRD) [PMID 14743216, 17353931]; PSMD8 (IntAct) [PMID 14743216]; PTGES3 (IntAct) [PMID 17353931]; PTK7 (BioGRID) [PMID 36346305]; PTPN11 (BioGRID) [PMID 31942069]; PTPN6 (BioGRID/HPRD) [PMID 14500659, 31942069]; PYCARD (BioGRID) [PMID 31034780]; RAB10 (IntAct) [PMID 17353931]; RAB11A (IntAct) [PMID 17353931]; RAB1B (BioGRID) [PMID 36346305]; RAB5C (IntAct) [PMID 17353931]; RAB7A (IntAct) [PMID 17353931]; RAC1 (IntAct) [PMID 17353931].
TRAF6 interacts with RACK1 (BioGRID) [PMID 26038599]; RAD23A (IntAct/BioGRID) [PMID 32296183]; RANBP1 (IntAct) [PMID 17353931]; RANBP9 (BioGRID) [PMID 21805090, 24103590]; RANGAP1 (IntAct) [PMID 17353931]; RAP1A (IntAct) [PMID 17353931]; RARA (BioGRID) [PMID 33201521]; RBBP7 (IntAct) [PMID 17353931]; RBCK1 (BioGRID) [PMID 17449468, 36098982]; RCAN1 (BioGRID) [PMID 19716405]; RCC1 (IntAct) [PMID 17353931]; RCC2 (IntAct) [PMID 17353931]; RCN2 (IntAct) [PMID 14743216, 17353931]; REXO2 (IntAct) [PMID 17353931]; RHOC (IntAct) [PMID 17353931]; RHPN2 (IntAct) [PMID 17353931]; RIDA (IntAct) [PMID 17353931]; RIGI (DIP) [PMID 20080758]; RIPK2 (BioGRID/HPRD) [PMID 9642260, 18329614, 21097508]; RNF114 (IntAct/BioGRID) [PMID 22493164]; RNF126 (IntAct) [PMID 14743216]; RNF152 (BioGRID) [PMID 31930677]; RNF166 (BioGRID) [PMID 26456228]; RNF31 (BioGRID) [PMID 28319114, 36098982]; RPA3 (IntAct) [PMID 17353931].
TRAF6 interacts with RPL18A (IntAct) [PMID 17353931]; RPL23A (IntAct) [PMID 17353931]; RPL24 (IntAct) [PMID 17353931]; RPL3 (BioGRID) [PMID 28024152]; RPL35 (IntAct) [PMID 17353931]; RPL35A (IntAct) [PMID 17353931]; RPL36 (IntAct) [PMID 17353931]; RPL38 (IntAct) [PMID 17353931]; RPS10 (IntAct) [PMID 17353931]; RPS11 (IntAct) [PMID 17353931]; RPS2 (BioGRID) [PMID 28024152]; RPS20 (BioGRID) [PMID 28024152]; RPS27A (IntAct/DIP/BioGRID/HPRD) [PMID 14743216, 15125833, 19091944, 19465916, 19675569, 26068852 and 1 more]; RPS3A (IntAct) [PMID 17353931]; RPS9 (IntAct) [PMID 17353931]; RPTOR (BioGRID) [PMID 23911927]; RRAGC (BioGRID) [PMID 23911927]; RSAD2 (BioGRID) [PMID 30872404, 31921110, 33779167]; RTN3 (HPRD) [PMID 9928991]; RTN4 (IntAct) [PMID 17353931]; RUNX1 (BioGRID) [PMID 18768464]; RUSC1 (IntAct/BioGRID) [PMID 19365808]; RUVBL1 (IntAct) [PMID 17353931]; RUVBL2 (IntAct) [PMID 17353931]; RXRA (BioGRID) [PMID 30931933].
TRAF6 interacts with S100A11 (IntAct) [PMID 17353931]; S100B (IntAct) [PMID 32814053]; S100P (BioGRID) [PMID 33961781]; SAE1 (IntAct) [PMID 17353931]; SAR1A (IntAct) [PMID 17353931]; SARM1 (BioGRID) [PMID 23885119]; SDCBP (BioGRID) [PMID 18234474]; SDCCAG8 (IntAct) [PMID 17353931]; SEC11A (IntAct) [PMID 17353931]; SEPTIN11 (IntAct) [PMID 17353931]; SEPTIN9 (IntAct) [PMID 17353931]; SERF2 (HPRD) [PMID 14743216]; SERINC5 (BioGRID) [PMID 34520227, 35474067]; SET (IntAct) [PMID 17353931]; SH3PXD2A (BioGRID) [PMID 27507811]; SHARPIN (BioGRID) [PMID 36098982]; SIGIRR (BioGRID/HPRD) [PMID 12925853]; SLC16A1 (IntAct) [PMID 17353931]; SLC44A5 (BioGRID) [PMID 10882101]; SLIRP (IntAct) [PMID 17353931]; SMAD4 (BioGRID) [PMID 31932471]; SMN1 (BioGRID) [PMID 28214532]; SMN2 (BioGRID) [PMID 28214532]; SNAP29 (IntAct/BioGRID) [PMID 26186194, 28514442, 33961781]; SNCA (BioGRID) [PMID 20634198, 32984640].
TRAF6 interacts with SNU13 (IntAct) [PMID 17353931]; SOCS1 (BioGRID) [PMID 26633718, 29991678]; SOCS3 (BioGRID) [PMID 16543409, 26633718]; SPHK1 (IntAct/BioGRID/HPRD) [PMID 17124500]; SPOP (BioGRID) [PMID 11279055]; SQSTM1 (IntAct/DIP/BioGRID/HPRD) [PMID 10747026, 14960283, 15340068, 15870274, 16874300, 17389358 and 16 more]; SRC (BioGRID/HPRD) [PMID 10635328, 22447928, 29545793]; SSB (IntAct) [PMID 17353931]; ST13 (IntAct) [PMID 17353931]; ST3GAL1 (BioGRID) [PMID 27507811]; ST6GALNAC6 (BioGRID) [PMID 31920708]; STAMBP (BioGRID) [PMID 20622874]; STAT3 (BioGRID) [PMID 23185365, 31978798, 36346305]; STAT6 (BioGRID) [PMID 33017719, 36346305]; STING1 (DIP/BioGRID) [PMID 20080758, 30193098]; STIP1 (IntAct) [PMID 17353931]; STK17A (BioGRID) [PMID 32265222]; STK26 (BioGRID) [PMID 25642822]; STK4 (BioGRID) [PMID 30673917]; STRADB (BioGRID/HPRD) [PMID 12048196]; STRAP (IntAct) [PMID 17353931]; STUB1 (BioGRID) [PMID 21911421, 23322406, 24578159]; SYK (IntAct/BioGRID/HPRD) [PMID 11418661, 23962979, 25202827, 32814053]; TAB1 (IntAct/BioGRID/HPRD) [PMID 10094049, 10882101, 11518704, 11847341, 12242293, 19112497 and 3 more]; TAB2 (IntAct/DIP/BioGRID/HPRD) [PMID 10882101, 11259596, 11518704, 12242293, 12496252, 12609980 and 14 more].
TRAF6 interacts with TAB3 (BIND/IntAct/BioGRID/HPRD) [PMID 12496252, 14633987, 15327770, 27009840, 27497262, 36098982]; TAGLN2 (IntAct) [PMID 17353931]; TALDO1 (IntAct) [PMID 17353931]; TANK (BioGRID) [PMID 25861989]; TARBP2 (BioGRID) [PMID 30927622]; TARS1 (IntAct/BioGRID) [PMID 17353931]; TARS3 (IntAct) [PMID 17353931]; TAX1BP1 (IntAct/BioGRID/HPRD) [PMID 10920205, 17703191, 18239685, 21988832]; TBCA (IntAct) [PMID 17353931]; TBK1 (IntAct/BioGRID) [PMID 21782231, 28049150, 29125880, 30530224, 33187908, 33707416]; TDP2 (BioGRID/HPRD) [PMID 10764746]; TFRC (IntAct) [PMID 17353931]; TGFBR1 (BioGRID/HPRD) [PMID 18758450, 18922473, 24103590, 25622187, 26807171]; TGFBR2 (BioGRID) [PMID 18922473, 26807171]; THRAP3 (IntAct) [PMID 17353931]; TICAM1 (BIND/BioGRID/HPRD) [PMID 14530355, 14982987, 15474016, 19795416, 19898473, 20047764 and 2 more]; TICAM2 (BIND/IntAct/BioGRID/HPRD) [PMID 12721283, 24812060]; TIFA (IntAct/DIP/BioGRID/HPRD) [PMID 12566447, 26068852, 27107012, 30378729, 36098982]; TIRAP (BioGRID/HPRD) [PMID 15247281, 19592497, 24084649]; TJP2 (IntAct/BioGRID) [PMID 17353931]; TLR3 (BioGRID/HPRD) [PMID 12609980, 16115877, 21911421, 27810922]; TLR4 (BioGRID/HPRD) [PMID 18634786, 19898473, 21911421, 35463988]; TLR9 (BioGRID) [PMID 21911421]; TMBIM6 (IntAct) [PMID 17353931]; TMED10 (IntAct) [PMID 17353931].
TRAF6 interacts with TMEM109 (IntAct) [PMID 17353931]; TMUB1 (BioGRID) [PMID 33060567]; TNF (BioGRID) [PMID 27307491]; TNFAIP3 (IntAct/BioGRID/HPRD) [PMID 9928991, 11463333, 15334086, 18164316, 20622874, 21220427 and 8 more]; TNFRSF11A (BIND/IntAct/BioGRID/HPRD) [PMID 9685412, 9774460, 9852070, 10025951, 10075662, 10635328 and 9 more]; TNFRSF13B (IntAct/BioGRID/HPRD) [PMID 10880535, 20676093]; TNFRSF17 (IntAct/BioGRID) [PMID 20676093]; TNFRSF19 (HPRD) [PMID 12060722]; TNFRSF1A (BioGRID) [PMID 24758719]; TNFRSF1B (BioGRID) [PMID 9915784]; TNFSF11 (HPRD) [PMID 10635328]; TNIK (IntAct/DIP/BioGRID) [PMID 22904686]; TNIP1 (BioGRID) [PMID 36098982]; TOLLIP (BioGRID) [PMID 19716405, 31077413]; TOMM20 (BioGRID) [PMID 23885119]; TOMM70 (BioGRID) [PMID 20628368]; TP53 (BioGRID) [PMID 27818144]; TP53INP2 (BioGRID) [PMID 35615533]; TPR (IntAct) [PMID 17353931]; TRADD (BioGRID) [PMID 24758719]; TRAF1 (IntAct/BioGRID) [PMID 21516116, 21988832, 25416956, 27107012, 28514442, 32296183 and 1 more]; TRAF2 (IntAct/BioGRID/HPRD) [PMID 9500555, 11882293, 16189514, 16260598, 21516116, 21782231 and 6 more]; TRAF3 (DIP) [PMID 16306937, 20080758]; TRAF3IP1 (BioGRID) [PMID 10791955]; TRAF3IP2 (IntAct/BioGRID/HPRD) [PMID 12459498, 17277779, 19825828, 20953186, 21516116, 21822258 and 7 more].
TRAF6 interacts with TRAF4 (IntAct/BioGRID/HPRD) [PMID 16052631, 25241761]; TRAF5 (IntAct/BioGRID/HPRD) [PMID 11882293, 21516116, 22493164, 25416956, 27107012, 29176576 and 2 more]; TRAF7 (HPRD) [PMID 16230348]; TRAFD1 (IntAct/BioGRID) [PMID 16221674]; TRAIP (BioGRID) [PMID 17544371]; TRAM1 (HPRD) [PMID 12721283]; TRIB3 (BioGRID) [PMID 35668944]; TRIM13 (BioGRID) [PMID 28087809]; TRIM17 (IntAct/BioGRID) [PMID 22493164]; TRIM25 (IntAct/BioGRID) [PMID 22493164]; TRIM28 (IntAct) [PMID 17353931]; TRIM29 (BioGRID) [PMID 31270148]; TRIM31 (BioGRID) [PMID 34584221]; TRIM37 (BioGRID/HPRD) [PMID 11279055, 30254148, 32572790, 33839419]; TRIM38 (BioGRID) [PMID 22323536]; TRIM45 (BioGRID) [PMID 36681779]; TRIM67 (BioGRID) [PMID 36215168]; TRMT112 (IntAct) [PMID 17353931]; TSN (IntAct) [PMID 17353931]; TTC3 (IntAct) [PMID 35914814]; TUBA3C (IntAct) [PMID 14743216]; TUBA3D (IntAct) [PMID 14743216]; TUBB (IntAct) [PMID 14743216]; TUBB2B (IntAct) [PMID 14743216]; TUBB4A (IntAct) [PMID 14743216].
TRAF6 interacts with TUBB6 (IntAct) [PMID 14743216]; TUFM (IntAct) [PMID 17353931]; TXN (IntAct) [PMID 17353931]; TXNIP (BioGRID) [PMID 31578830]; UBA2 (IntAct) [PMID 17353931]; UBA52 (IntAct/DIP/HPRD) [PMID 15125833, 19091944, 19465916, 19675569, 26068852]; UBB (BIND/IntAct/DIP/HPRD) [PMID 14743216, 15125833, 19091944, 19465916, 19675569, 26068852]; UBC (IntAct/DIP/BioGRID/HPRD) [PMID 15125833, 15327770, 17703191, 18239685, 19091944, 19465916 and 11 more]; UBE2D1 (IntAct/BioGRID) [PMID 19549727]; UBE2D2 (IntAct/BioGRID) [PMID 19549727, 29326975, 29643511, 32296183]; UBE2D3 (IntAct/BioGRID) [PMID 17353931, 17709375, 19549727, 19675569, 25527291, 34799425]; UBE2D4 (IntAct/BioGRID) [PMID 19549727]; UBE2E1 (IntAct/BioGRID) [PMID 19549727]; UBE2I (BioGRID) [PMID 18093978, 23264041]; UBE2L3 (IntAct/BioGRID) [PMID 15953362, 16246731, 17353931, 29643511]; UBE2M (IntAct) [PMID 17353931]; UBE2N (IntAct/DIP/BioGRID/HPRD) [PMID 11057907, 15147900, 15327770, 17327397, 17709375, 18617513 and 23 more]; UBE2O (BioGRID) [PMID 23381138]; UBE2V1 (IntAct/BioGRID/HPRD) [PMID 11057907, 15125833, 15327770, 17135271, 18710948, 19549727 and 6 more]; UBE2V2 (IntAct) [PMID 17353931]; UBL4A (BioGRID) [PMID 31451677]; UBOX5 (IntAct/BioGRID) [PMID 22493164]; UBTD1 (IntAct/BioGRID) [PMID 32296183]; UBXN7 (IntAct/BioGRID) [PMID 32296183]; UCHL1 (IntAct/BioGRID) [PMID 17353931, 23717208, 32814053].
TRAF6 interacts with UEVLD (IntAct/BioGRID) [PMID 19549727]; ULK1 (IntAct/DIP/BioGRID) [PMID 17389358, 23524951, 33201521, 35393404]; USP1 (BioGRID) [PMID 23105109]; USP10 (BioGRID) [PMID 25861989]; USP14 (BioGRID) [PMID 29326710, 32820146]; USP15 (BioGRID) [PMID 20622874, 31903660]; USP17L9P (BioGRID) [PMID 30906206]; USP19 (BioGRID) [PMID 31127032]; USP2 (IntAct/BioGRID) [PMID 20622874, 23264041, 25416956]; USP20 (BioGRID) [PMID 21525354, 26839314]; USP21 (BioGRID) [PMID 20622874]; USP25 (IntAct) [PMID 23042150]; USP3 (BioGRID) [PMID 31056254]; USP33 (BioGRID) [PMID 21525354]; USP39 (BioGRID) [PMID 23105109]; USP4 (BioGRID) [PMID 22029577, 22262844, 30194441]; USP47 (BioGRID) [PMID 35235149]; USP5 (BioGRID) [PMID 20622874, 32214906]; USP7 (BioGRID/HPRD) [PMID 11279055, 18952891, 20622874, 31666375]; VARS1 (IntAct/BioGRID) [PMID 17353931]; VAV3 (BioGRID) [PMID 27507811]; VCP (IntAct/BioGRID) [PMID 14743216, 17353931]; VDAC1 (IntAct/BioGRID) [PMID 17353931, 21782231]; VDAC2 (IntAct) [PMID 17353931]; VPS35 (IntAct) [PMID 17353931].
TRAF6 interacts with VPS52 (IntAct/BioGRID) [PMID 25416956, 32296183]; VTA1 (IntAct) [PMID 17353931]; WASHC3 (IntAct/BioGRID) [PMID 28514442, 33961781]; WDFY3 (BioGRID) [PMID 24128730, 27330028]; WDR5 (IntAct/DIP/BioGRID) [PMID 20080758]; WRNIP1 (BioGRID) [PMID 36098982]; WWP1 (BioGRID) [PMID 23799152]; XIAP (IntAct/BioGRID/HPRD) [PMID 12048196, 22493164, 25241761, 36346305]; YAP1 (BioGRID) [PMID 32755583]; YARS1 (IntAct) [PMID 17353931]; YBX1 (IntAct/BioGRID) [PMID 21988832]; YES1 (IntAct/BioGRID) [PMID 25416956, 32296183]; YOD1 (IntAct/BioGRID) [PMID 28244869, 32296183]; YWHAQ (BioGRID) [PMID 28024152]; ZBTB25 (IntAct/BioGRID) [PMID 32296183]; ZC3H12A (BioGRID) [PMID 25861989]; ZDHHC11 (BioGRID) [PMID 34490261]; ZFAND5 (BIND/BioGRID/HPRD) [PMID 14754897]; ZMYND11 (IntAct/BioGRID/HPRD) [PMID 16382137, 20138174]; ZNF326 (BioGRID) [PMID 27507811]; ZNF675 (IntAct/BioGRID/HPRD) [PMID 11751921]; ZRANB1 (IntAct/BioGRID/HPRD) [PMID 11463333, 20622874, 32296183]; ZW10 (BioGRID) [PMID 27507811].
TRAF6 is in a complex with BCL10 (CORUM) [PMID 15125833, 17098202]; ECSIT (CORUM) [PMID 10465784, 17344420]; GAPDH (CORUM) [PMID 17344420]; IRAK1 (CORUM) [PMID 10465784, 12217523, 12496252, 12620219]; IRAK4 (CORUM) [PMID 12217523, 12496252, 12620219]; MALT1 (CORUM) [PMID 15125833, 17098202]; MAP3K7 (CORUM) [PMID 12620219, 16543409]; MT-CO2 (CORUM) [PMID 17344420]; MT-ND1 (CORUM) [PMID 17344420]; NDUFA1 (CORUM) [PMID 17344420]; NDUFAF1 (CORUM) [PMID 17344420]; PELI1 (CORUM) [PMID 12496252]; PRKCZ (CORUM) [PMID 15870274]; SQSTM1 (CORUM) [PMID 15870274]; SRC (CORUM) [PMID 10635328]; TAB2 (CORUM) [PMID 12620219, 15125833]; TNFRSF11A (CORUM) [PMID 10635328]; UBE2V1 (CORUM) [PMID 12620219, 15125833].